Organism: Sus scrofa
Source: Gene Ontology annotations
Aspect: biological process
Evidence codes: IEA electronic annotation

Genes annotated directly (2):
- A2M (alpha-2-macroglobulin): involved in, IEA
- SERPING1 (serpin family G member 1): involved in, IEA

GO term: negative regulation of complement activation, lectin pathway
Any process that stops, prevents, or reduces the rate of complement activation by the lectin pathway.
Identifier: GO:0001869
Synonyms: down regulation of complement activation, lectin pathway; down-regulation of complement activation, lectin pathway; downregulation of complement activation, lectin pathway; negative regulation of complement cascade, lectin pathway
Parent terms: is a regulation of complement activation, lectin pathway; is a negative regulation of innate immune response; is a negative regulation of complement activation
Regulates: negatively regulates complement activation, lectin pathway
